# GOBP_HEART_FIELD_SPECIFICATION

Organism: Homo sapiens
Source: MSigDB 2026.2.Hs, GO biological process

heart field specification

Members (14):
- BMP2 (bone morphogenetic protein 2)
- BMP4 (bone morphogenetic protein 4)
- DKK1 (dickkopf Wnt signaling pathway inhibitor 1)
- FOXH1 (forkhead box H1)
- GATA5 (GATA binding protein 5)
- ISL1 (ISL LIM homeobox 1)
- LRP2 (LDL receptor related protein 2)
- MEF2C (myocyte enhancer factor 2C)
- MESP1 (mesoderm posterior bHLH transcription factor 1)
- POU5F1 (POU class 5 homeobox 1)
- ROBO1 (roundabout guidance receptor 1)
- ROBO2 (roundabout guidance receptor 2)
- WNT11 (Wnt family member 11)
- WNT5A (Wnt family member 5A)

Exact source: GO:0003128
